Organism: Saccharomyces cerevisiae S288C
Source: Alliance of Genome Resources disease annotations
Further genes annotated only to more specific terms: 970
Evidence codes: IEA electronic annotation; ISS sequence or structural similarity

Associated genes (54):
- PDA1 (pyruvate dehydrogenase (acetyl-transferring) subunit E1 alpha): implicated via orthology, IEA based on Pdha1 (Dme)
- PFK2 (6-phosphofructokinase subunit beta): implicated via orthology, IEA based on Pfk (Dme)
- RSC8 (Rsc8p): marker via orthology, IEA based on SMARCC1 (Hsa)
- ARG3 (ornithine carbamoyltransferase): marker via orthology, IEA based on Otc (Rno)
- HMG1 (hydroxymethylglutaryl-CoA reductase (NADPH) HMG1): implicated via orthology, IEA based on Hmgcr (Rno) | marker via orthology, IEA based on Hmgcr (Rno)
- SWI3 (Swi3p): marker via orthology, IEA based on SMARCC1 (Hsa)
- SSA4 (Hsp70 family chaperone SSA4): marker via orthology, IEA based on Hspa8 (Rno)
- PLB2 (lysophospholipase): marker via orthology, IEA based on Pla2g4a (Rno)
- HMG2 (hydroxymethylglutaryl-CoA reductase (NADPH) HMG2): implicated via orthology, IEA based on Hmgcr (Rno) | marker via orthology, IEA based on Hmgcr (Rno)
- ZWF1 (glucose-6-phosphate dehydrogenase): marker via orthology, IEA based on G6pd (Rno)
- BOR1 (Bor1p): marker via orthology, IEA based on Slc4a1 (Rno), Slc4a2 (Rno)
- PYK2 (pyruvate kinase PYK2): implicated via orthology, IEA based on Pyk (Dme)
- HOS2 (histone deacetylase HOS2): marker via orthology, IEA based on Hdac3 (Rno)
- LPD1 (dihydrolipoyl dehydrogenase): implicated, ISS based on DLD (Hsa) PMID:21930696
- EUG1 (protein disulfide isomerase EUG1): marker via orthology, IEA based on Pdia3 (Rno)
- ECM38 (gamma-glutamyltransferase): implicated via orthology, IEA based on GGT1 (Hsa) | marker via orthology, IEA based on GGT1 (Hsa)
- SSA1 (Hsp70 family ATPase SSA1): marker via orthology, IEA based on Hspa8 (Rno)
- YVC1 (Yvc1p): implicated via orthology, IEA based on TRPV4 (Hsa)
- CPA2 (carbamoyl-phosphate synthase (glutamine-hydrolyzing) CPA2): marker via orthology, IEA based on Cps1 (Rno)
- DUN1 (serine/threonine protein kinase DUN1): marker via orthology, IEA based on Chek2 (Rno)
- IRC24 (sepiapterin reductase family protein IRC24): marker via orthology, IEA based on HSD11B1 (Hsa) | implicated via orthology, IEA based on HSD11B1 (Hsa)
- PHO92: implicated, ISS based on YTHDF2 (Hsa) PMID:24206186
- LAP2 (bifunctional aminopeptidase/epoxide hydrolase): marker via orthology, IEA based on LTA4H (Hsa)
- ARE2 (sterol acyltransferase): implicated via orthology, IEA based on SOAT2 (Hsa)
- KEX2 (kexin KEX2): marker via orthology, IEA based on Pcsk1 (Rno)
- CDC19 (pyruvate kinase CDC19): implicated via orthology, IEA based on Pyk (Dme)
- ARE1 (sterol acyltransferase): implicated via orthology, IEA based on SOAT2 (Hsa)
- HFA1 (acetyl-CoA carboxylase HFA1): marker via orthology, IEA based on Acaca (Rno)
- GCV1 (glycine decarboxylase subunit T): implicated via orthology, IEA based on Amt (Rno)
- NRE1 (sepiapterin reductase family protein): implicated via orthology, IEA based on HSD11B1 (Hsa) | marker via orthology, IEA based on HSD11B1 (Hsa)
- SSA2 (Hsp70 family chaperone SSA2): marker via orthology, IEA based on Hspa8 (Rno)
- HST1 (histone deacetylase HST1): implicated via orthology, IEA based on Sirt1 (Rno)
- TEP1 (putative phosphatidylinositol-3,4,5-trisphosphate 3-phosphatase): implicated via orthology, IEA based on Pten (Dme)
- YMR1 (phosphatidylinositol-3-phosphatase YMR1): implicated via orthology, IEA based on MTMR9 (Hsa)
- PLB1 (lysophospholipase): marker via orthology, IEA based on Pla2g4a (Rno)
- ACC1 (acetyl-CoA carboxylase ACC1): marker via orthology, IEA based on Acaca (Rno)
- PNG1 (peptide-N4-(N-acetyl-beta-glucosaminyl)asparagine amidase): implicated via orthology, IEA based on Ngly1 (Rno)
- PDI1 (protein disulfide isomerase PDI1): marker via orthology, IEA based on Pdia3 (Rno)
- HMX1 (Hmx1p): marker via orthology, IEA based on Hmox1 (Rno)
- YNR064C (epoxide hydrolase): implicated via orthology, IEA based on Ephx2 (Rno)
- TYE7 (Tye7p): implicated via orthology, IEA based on SREBF1 (Hsa) | marker via orthology, IEA based on Srebf1 (Rno)
- PEP4 (proteinase A): marker via orthology, IEA based on Ren (Rno)
- PFK1 (6-phosphofructokinase subunit alpha): implicated via orthology, IEA based on Pfk (Dme)
- FOL2 (GTP cyclohydrolase I): implicated via orthology, IEA based on Gch1 (Rno)
- PUT2 (1-pyrroline-5-carboxylate dehydrogenase): implicated, ISS based on ALDH4A1 (Hsa) PMID:8621661; ISS based on ALDH4A1 (Hsa) PMID:9700195
- PHO8 (alkaline phosphatase PHO8): marker via orthology, IEA based on ALPL (Hsa)
- SIR2 (NAD-dependent histone deacetylase SIR2): implicated via orthology, IEA based on Sirt1 (Rno)
- PLB3 (lysophospholipase): marker via orthology, IEA based on Pla2g4a (Rno)
- SPO1 (putative carboxylic ester hydrolase): marker via orthology, IEA based on Pla2g4a (Rno)
- FRE7 (putative ferric-chelate reductase): marker via orthology, IEA based on NOX1 (Hsa)
- RHB1 (putative GTPase RHB1): implicated via orthology, IEA based on Rheb (Dme)
- OLE1 (stearoyl-CoA 9-desaturase): marker via orthology, IEA based on Scd (Rno)
- SSA3 (Hsp70 family ATPase SSA3): marker via orthology, IEA based on Hspa8 (Rno)
- YPR003C (uncharacterized protein): marker via orthology, IEA based on Slc26a4 (Rno)

Disease: disease of metabolism
A disease that involves errors in metabolic processes of building or degradation of molecules.
Identifier: DOID:0014667
Synonyms: metabolic disease; metabolic diseases; thesaurismoses; thesaurismosis
Parent terms: is a Nutritional and Metabolic Diseases
Child terms with annotated genes: mineral metabolism disease (70); acquired metabolic disease (274); phosphorus metabolism disease (5); lipid metabolism disorder (187); inherited metabolic disorder (814); Proteostasis Deficiencies (166); Metabolic Bone Diseases (15); Metabolic Skin Diseases (14); Malabsorption Syndromes (18); Water-Electrolyte Imbalance (8); Metabolic Brain Diseases (171); Metabolic Syndrome (7); Acid-Base Imbalance (21); DNA Repair-Deficiency Disorders (45)
